Organism: Homo sapiens
Source: Harmonizome dataset GeneSigDB Published Gene Signatures
Set type: PubMedID
Association: gene-PubMedID associations by PubMedID of publication reporting gene signature
Measurement: association by data aggregation

Genes (30):
- ANXA2 (annexin A2)
- BAG1 (BAG cochaperone 1)
- CD6 (CD6 molecule)
- COX4I1 (cytochrome c oxidase subunit 4I1)
- COX6A1 (cytochrome c oxidase subunit 6A1)
- COX6C (cytochrome c oxidase subunit 6C)
- FTH1 (ferritin heavy chain 1)
- FTL (ferritin light chain)
- GSTO1 (glutathione S-transferase omega 1)
- HINT1 (histidine triad nucleotide binding protein 1)
- IGFBP6 (insulin like growth factor binding protein 6)
- LGALS1 (galectin 1)
- NDUFB3 (NADH:ubiquinone oxidoreductase subunit B3)
- PIN1 (peptidylprolyl cis/trans isomerase, NIMA-interacting 1)
- PPP2CA (protein phosphatase 2 catalytic subunit alpha)
- PRDX1 (peroxiredoxin 1)
- PRDX6 (peroxiredoxin 6)
- RPLP1 (ribosomal protein lateral stalk subunit P1)
- RPS2 (ribosomal protein S2)
- RPS21 (ribosomal protein S21)
- S100A2 (S100 calcium binding protein A2)
- SEC61B (SEC61 translocon subunit beta)
- SKP1 (S-phase kinase associated protein 1)
- SLIRP (SRA stem-loop interacting RNA binding protein)
- SOD1 (superoxide dismutase 1)
- TMSB10 (thymosin beta 10)
- TPM2 (tropomyosin 2)
- TSHR (thyroid stimulating hormone receptor)
- TXN (thioredoxin)
- XRCC5 (X-ray repair cross complementing 5)

Set: 16140920-Table1b
Study: PMID:16140920
Link: http://genesigdb.org/genesigdb/signaturedetail.jsp?signatureId=16140920-Table1b
